# male germ-line stem cell population maintenance

Organism: Drosophila melanogaster
Source: Gene Ontology annotations
Aspect: biological process
Evidence codes: IDA direct assay; IGI genetic interaction; IMP mutant phenotype

The process by which an organism or tissue maintains a population of male germ-line stem cells.

Genes annotated directly (19):
- mir-275 (mir-275 stem loop): involved in, IDA PMID:23154414
- shv (shriveled): involved in, IMP PMID:27191715
- bel (belle): involved in, IMP PMID:26876306
- p115 (p115): involved in, IMP PMID:37683644
- zpg (zero population growth): involved in, IMP PMID:26116660
- ball (ballchen): involved in, IMP PMID:24876388
- CG46339 (uncharacterized protein): involved in, IMP PMID:26440886
- chic (chickadee): involved in, IMP PMID:24346697
- pelo (pelota): involved in, IMP PMID:30824860
- mir-306 (mir-306 stem loop): involved in, IDA PMID:23154414
- Kdm5 (Lysine demethylase 5): involved in, IMP PMID:26490676
- dpp (decapentaplegic): involved in, IMP PMID:21949861
- nclb (no child left behind): involved in, IMP PMID:21752937
- Rtel1 (Regulator of telomere elongation helicase 1): involved in, IMP PMID:34644293
- stet (stem cell tumor): involved in, IGI with UniProtKB:A1YK24, Nup98-96, Nup98-96 PMID:21949861
- His2Av (Histone H2A variant): involved in, IMP PMID:24244183
- upd1 (unpaired 1): involved in, IGI with UniProtKB:A1YK24, Nup98-96, Nup98-96 PMID:21949861; IMP PMID:21949861
- dom (domino): involved in, IMP PMID:24244183
- Inx2 (Innexin 2): involved in, IMP PMID:26116660

Identifier: GO:0036098
Parent terms: is a germ-line stem cell population maintenance
